Organism: Mus musculus
Source: Gene Ontology annotations
Aspect: biological process
Evidence codes: IBA biological aspect of ancestor; IDA direct assay; IEA electronic annotation; IGI genetic interaction; IMP mutant phenotype; IPI physical interaction; ISO sequence orthology; ISS sequence or structural similarity

Genes annotated directly (45):
- Nkd1 (naked cuticle 1): involved in, IGI with UniProtKB:Q9VVV9 PMID:11356022; IEA; IBA
- Znrf3 (zinc and ring finger 3): involved in, IMP PMID:22895187; IEA
- Csnk1e (casein kinase 1, epsilon): acts upstream of or within, IGI with Dvl1 PMID:14966280
- Sfrp1 (secreted frizzled-related protein 1): acts upstream of or within, IGI with Wnt5a PMID:19300477 | involved in, ISO; IEA
- Mdfi (MyoD family inhibitor): involved in, IGI with UniProtKB:P70062 PMID:11238923
- Sox17 (SRY (sex determining region Y)-box 17): involved in, IDA PMID:20802155
- Shisa2 (shisa family member 2): acts upstream of or within, IDA PMID:17481602 | involved in, IBA
- Sfrp2 (secreted frizzled-related protein 2): involved in, IDA PMID:10654605; IDA PMID:11357136; IEA; ISO
- Lrp1 (low density lipoprotein receptor-related protein 1): acts upstream of or within, IDA PMID:16207730
- Tax1bp3 (Tax1 (human T cell leukemia virus type I) binding protein 3): involved in, IDA PMID:12874278
- Dact1 (dishevelled-binding antagonist of beta-catenin 1): acts upstream of or within, ISO | involved in, IDA PMID:17197390; ISS; IEA; ISO
- Lzts2 (leucine zipper, putative tumor suppressor 2): acts upstream of or within, IMP (negatively regulates Wnt signaling pathway) PMID:21949185 | involved in, IEA
- Rack1 (receptor for activated C kinase 1): involved in, ISS
- Nfatc4 (nuclear factor of activated T cells, cytoplasmic, calcineurin dependent 4): involved in, IDA PMID:21880741
- Axin1 (axin 1): acts upstream of or within, IDA PMID:12717450; IDA PMID:17681137; IDA PMID:9230313; IDA PMID:10581160
- Gsc (goosecoid homeobox): acts upstream of or within, IMP (negatively regulates Wnt signaling pathway) PMID:17127040
- Dkk1: acts upstream of or within, IDA PMID:16126904; IDA PMID:17699607; IDA (negatively regulates Wnt signaling pathway) PMID:18462699; IDA PMID:19850029; 1 more | involved in, IEA; ISO
- Sostdc1 (sclerostin domain containing 1): involved in, IBA; IEA; ISO
- Rnf43 (ring finger protein 43): involved in, IMP PMID:22895187; ISS; IEA; ISO
- Frzb (frizzled-related protein): acts upstream of or within, IGI with Wnt5a PMID:17433286 | involved in, IDA PMID:9178261; IEA; ISO
- Chd8 (chromodomain helicase DNA binding protein 8): involved in, ISS; ISO; IEA
- Notum (notum palmitoleoyl-protein carboxylesterase): involved in, IDA PMID:25771893; IEA; ISO
- Hic1 (hypermethylated in cancer 1): involved in, ISS; ISO
- Nkd2 (naked cuticle 2): involved in, IEA; IBA
- Sox2 (SRY (sex determining region Y)-box 2): acts upstream of or within, IGI with Ctnnb1 (negatively regulates Wnt signaling pathway) PMID:15781477
- Sfrp5 (secreted frizzled-related sequence protein 5): acts upstream of or within, ISO
- Tsku (tsukushi, small leucine rich proteoglycan): acts upstream of or within, IDA PMID:21856951
- Ctnnbip1 (catenin beta interacting protein 1): acts upstream of or within, IPI with Ctnnb1 PMID:10898789; IDA PMID:15148409 | involved in, IBA
- Nxn (nucleoredoxin): involved in, IMP PMID:20970343; IBA
- Apcdd1 (adenomatosis polyposis coli down-regulated 1): involved in, IEA; ISS; IBA; ISO
- Hmga2 (high mobility group AT-hook 2): acts upstream of or within, IMP PMID:24661562
- Trabd2b (TraB domain containing 2B): involved in, IEA; ISS; IBA; ISO
- Wif1 (Wnt inhibitory factor 1): acts upstream of or within, ISO PMID:10201374
- Apc: acts upstream of or within, IMP (negatively regulates Wnt signaling pathway) PMID:11756652; IMP (negatively regulates Wnt signaling pathway) PMID:15198980; IMP (negatively regulates Wnt signaling pathway) PMID:15550389; IMP (negatively regulates Wnt signaling pathway) PMID:15563600; 4 more | involved in, IEA
- Fgf9 (fibroblast growth factor 9): acts upstream of or within, IGI with Wnt4 (negatively regulates Wnt signaling pathway) PMID:16700629
- Cby1 (chibby family member 1, beta catenin antagonist): involved in, IBA; IEA; ISO
- Shh (sonic hedgehog signaling molecule): acts upstream of or within, IDA PMID:9356179
- 2210016L21Rik (RIKEN cDNA 2210016L21 gene): involved in, IBA
- Nlk (nemo like kinase): involved in, IMP PMID:15082531
- Grb10 (growth factor receptor bound protein 10): involved in, IDA PMID:17376403; IBA; IEA; ISO
- Lect2 (leukocyte cell-derived chemotaxin 2): acts upstream of or within, IDA PMID:18644872
- Dkk2: involved in, IDA PMID:11357136; IEA
- Sost (sclerostin): acts upstream of or within, IDA PMID:17002572 | involved in, IBA
- Six3 (sine oculis-related homeobox 3): acts upstream of or within, IMP PMID:12569128
- Barx1 (BarH-like homeobox 1): acts upstream of or within, IGI with Fzd1 (negatively regulates Wnt signaling pathway) PMID:15809042; IMP (negatively regulates Wnt signaling pathway) PMID:17855428

Genes annotated directly: involved in, ISO (5):
App, Axin2, Cxxc4, Tle1, Tsc2

Genes annotated directly: involved in, IEA (5):
- Apc2
- Dkk3
- Dkk4
- Hdac1 (histone deacetylase 1)
- Hdac2 (histone deacetylase 2)

Genes annotated directly: involved in, ISS; IEA; ISO (4):
- Wwox (WW domain-containing oxidoreductase)
- Sox30 (SRY (sex determining region Y)-box 30)
- Dact3 (dishevelled-binding antagonist of beta-catenin 3)
- Vgll4 (vestigial like family member 4)

Shown not to apply (2):
- Cer1 (cerberus 1, DAN family BMP antagonist): involved in, IDA PMID:10748465
- Aida (axin interactor, dorsalization associated): involved in, IMP PMID:17681137

Further genes annotated to more specific terms (114):
- Tle7 (TLE family member 7)
- Ift80 (intraflagellar transport 80)
- Wwtr1 (WW domain containing transcription regulator 1)
- Shisa3 (shisa family member 3)
- Cdon (cell adhesion associated, oncogene regulated)
- Nphp3 (nephronophthisis 3 (adolescent))
- Tcf7l2 (transcription factor 7 like 2, T cell specific, HMG box)
- Wnt5b (WNT family member 5B)
- Cdh1 (cadherin 1)
- Ankrd6 (ankyrin repeat domain 6)
- Gsk3b (glycogen synthase kinase 3 beta)
- Mest (mesoderm specific transcript)
- Egr1 (early growth response 1)
- Grem1 (gremlin 1, DAN family BMP antagonist)
- Snai2 (snail family zinc finger 2)
- Rnf213 (ring finger protein 213)
- Draxin (dorsal inhibitory axon guidance protein)
- Mapk14 (mitogen-activated protein kinase 14)
- Amfr (autocrine motility factor receptor)
- Shisa6 (shisa family member 6)
- Stk11 (serine/threonine kinase 11)
- Gpc3 (glypican 3)
- Tpbgl (trophoblast glycoprotein-like)
- Nphp4 (nephronophthisis 4 (juvenile) homolog (human))
- Bmp2 (bone morphogenetic protein 2)
- Ccdc88c (coiled-coil domain containing 88C)
- Tmem88 (transmembrane protein 88)
- Sfrp4 (secreted frizzled-related protein 4)
- Sox13 (SRY (sex determining region Y)-box 13)
- Sox10 (SRY (sex determining region Y)-box 10)
- Nppa (natriuretic peptide type A)
- Lrp6 (low density lipoprotein receptor-related protein 6)
- Foxo1 (forkhead box O1)
- Tmem196 (transmembrane protein 196)
- Amer1 (APC membrane recruitment 1)
- Amer2 (APC membrane recruitment 2)
- Ctnnb1 (catenin beta 1)
- Kremen1 (kringle containing transmembrane protein 1)
- Nog (noggin)
- Cdh2 (cadherin 2)
- G3bp1 (G3BP stress granule assembly factor 1)
- Mllt3 (myeloid/lymphoid or mixed-lineage leukemia; translocated to, 3)
- Dkkl1 (dickkopf-like 1)
- Frmd8 (FERM domain containing 8)
- Stk3 (serine/threonine kinase 3)
- Notch1 (notch 1)
- Tle5 (TLE family member 5, transcriptional modulator)
- Cthrc1 (collagen triple helix repeat containing 1)
- Tmem170b (transmembrane protein 170B)
- Ror2 (receptor tyrosine kinase-like orphan receptor 2)
- Ptpro (protein tyrosine phosphatase receptor type O)
- Mdk (midkine)
- Nherf1 (NHERF family PDZ scaffold protein 1)
- Bicc1 (BicC family RNA binding protein 1)
- Wnt5a (WNT family member 5A)
- Dab2 (disabled 2, mitogen-responsive phosphoprotein)
- Cyld (CYLD lysine 63 deubiquitinase)
- Tmem64 (transmembrane protein 64)
- Sdhaf2 (succinate dehydrogenase complex assembly factor 2)
- Tle2 (transducin-like enhancer of split 2)
- Mir154 (microRNA 154)
- Kctd1 (potassium channel tetramerisation domain containing 1)
- Smad4 (SMAD family member 4)
- Mcc (mutated in colorectal cancers)
- Invs (inversin)
- Fuz (fuzzy planar cell polarity protein)
- Gsk3a (glycogen synthase kinase 3 alpha)
- Pfdn5 (prefoldin 5)
- Fermt1 (fermitin family member 1)
- Rapgef1 (Rap guanine nucleotide exchange factor (GEF) 1)
- Ppp2ca (protein phosphatase 2 (formerly 2A), catalytic subunit, alpha isoform)
- Tbx18 (T-box18)
- Prkn (parkin RBR E3 ubiquitin protein ligase)
- Ppp2r3a (protein phosphatase 2, regulatory subunit B'', alpha)
- Lats1 (large tumor suppressor)
- Jade1 (jade family PHD finger 1)
- Gsdma3 (gasdermin A3)
- Alpk2 (alpha-kinase 2)
- Csnk1a1 (casein kinase 1, alpha 1)
- Nkx2-5 (NK2 homeobox 5)
- Tmem131l (transmembrane 131 like)
- Tle4 (transducin-like enhancer of split 4)
- Cav1 (caveolin 1, caveolae protein)
- Tle3 (transducin-like enhancer of split 3)
- Lrp4 (low density lipoprotein receptor-related protein 4)
- Scyl2 (SCY1-like 2 (S. cerevisiae))
- Gli1 (GLI-Kruppel family member GLI1)
- Otud5 (OTU domain containing 5)
- Fzd1 (frizzled class receptor 1)
- Prickle1 (prickle planar cell polarity protein 1)
- Wnt11 (WNT family member 11)
- Stk4 (serine/threonine kinase 4)
- Ptpru (protein tyrosine phosphatase receptor type U)
- Ruvbl2 (RuvB-like AAA ATPase 2)
- Siah2 (siah E3 ubiquitin protein ligase 2)
- Lmbr1l (limb region 1 like)
- Gli3 (GLI-Kruppel family member GLI3)
- Ubac2 (ubiquitin associated domain containing 2)
- Ddit3 (DNA-damage inducible transcript 3)
- Mad2l2 (MAD2 mitotic arrest deficient-like 2)
- Mesp1 (mesoderm posterior 1)
- Emd (emerin)
- Dab2ip (disabled 2 interacting protein)
- Sox9 (SRY (sex determining region Y)-box 9)
- Lats2 (large tumor suppressor 2)
- Fzd6 (frizzled class receptor 6)
- Tmem278 (transmembrane protein 278)
- Apoe (apolipoprotein E)
- Isl1 (ISL1 transcription factor, LIM/homeodomain)
- Tle6 (transducin-like enhancer of split 6)
- Rbms3 (RNA binding motif, single stranded interacting protein)
- Foxo3 (forkhead box O3)
- Tpbg (trophoblast glycoprotein)
- Limd1 (LIM domains containing 1)

GO term: negative regulation of Wnt signaling pathway
Any process that stops, prevents, or reduces the frequency, rate or extent of the Wnt signaling pathway.
Identifier: GO:0030178
Synonyms: down regulation of frizzled signaling pathway; down regulation of Wnt receptor signaling pathway; down-regulation of frizzled signaling pathway; down-regulation of Wnt receptor signaling pathway; downregulation of frizzled signaling pathway; downregulation of Wnt receptor signaling pathway
Parent terms: is a negative regulation of signal transduction; is a regulation of Wnt signaling pathway
Regulates: negatively regulates Wnt signaling pathway
Child terms with annotated genes: negative regulation of Wnt signaling pathway involved in heart development (1); Wnt receptor catabolic process (2); negative regulation of canonical Wnt signaling pathway (140); negative regulation of non-canonical Wnt signaling pathway (9)
